xenobiotic metabolic process
Dictyostelium discoideum, Gene Ontology annotations

The chemical reactions and pathways involving a xenobiotic compound, a compound foreign to the organism exposed to it. It may be synthesized by another organism (like ampicilin) or it can be a synthetic chemical.

Identifier: GO:0006805
Synonyms: xenobiotic metabolism
Parent terms: is a metabolic process; part of cellular response to xenobiotic stimulus
Child terms with annotated genes: xenobiotic catabolic process (1)
Aspect: biological process
Evidence codes: IBA biological aspect of ancestor

Genes annotated directly: involved in, IBA (6):
- CYP515A1 (cytochrome P450 family protein)
- CYP515B1 (cytochrome P450 family protein)
- CYP516A1 (cytochrome P450 family protein)
- CYP516B1 (cytochrome P450 family protein)
- CYP522A1 (cytochrome P450 family protein)
- CYP555A1 (cytochrome P450 family protein)

Further genes annotated to more specific terms (1):
DDB_G0274339
